GO term: nuclear vitamin D receptor binding
Species: Sus scrofa
Database: Gene Ontology annotations
Description: Binding to a nuclear vitamin D receptor, a nuclear receptor that mediates the action of vitamin D by binding DNA and controlling the transcription of hormone-sensitive genes.
Identifier: GO:0042809
Synonyms: VDR binding
Parent terms: is a nuclear receptor binding
Aspect: molecular function
Evidence codes: IBA biological aspect of ancestor; IEA electronic annotation

Genes annotated directly (1):
- MED1 (mediator complex subunit 1): enables, IBA; IEA

Genes annotated directly: enables, IEA (5):
RXRA SNW1 TAF11 TAF7 TOB2
